# adrenal cortical hyperplasia

Organism: Mus musculus (genes given as human orthologs)
Source: Harmonizome dataset MPO Gene-Phenotype Associations
Set type: phenotype
Association: gene-phenotype associations from phenotyping studies of knockout mice
Measurement: association by various assays depending on phenotype

overdevelopment of the thick outer layer of the adrenal gland that produces and secretes steroid hormones, usually due to an increase in the number of cells (Mammalian Phenotype Ontology, MP_0008299)

Genes (7):
NTRK2, SCG5, LHX3, DRD2, STAR, MC2R, RET

Link: http://www.informatics.jax.org/searches/Phat.cgi?id=MP:0008299
